mmu-miR-493
Mus musculus, Enrichr library TargetScan microRNA 2017

Set type: predicted targets of a microRNA
Resource: http://www.targetscan.org/

Genes (1997):
6430548M08Rik Aadacl3 Aak1 Aard Abca3 Abca5 Abcb6 Abcd1 Abhd13 Abhd15 Abitram Abl1 Abl2 Ablim3 Acaa2 Acaca Acer2 Acer3 Aco1 Acot13 Acp3 Acrbp Actg2 Actn4 Acvr1c
Ada Adam12 Adam17 Adam19 Adamts15 Adamts17 Adamts2 Adamts6 Adck1 Adcy5 Adcyap1 Adcyap1r1 Add3 Adipoq Adipor2 Adnp2 Adra2b Adrb1 Adss1 Aff1 Aff2 Aff4 Afg2a Aftph Agbl2
Aggf1 Ago4 Agpat4 Agtr2 Ahnak2 Aif1l Ak2 Ak8 Ak9 Akain1 Akr1e1 Akt3 Aldh18a1 Aldh5a1 Aldh7a1 Alg1 Alg10 Alkbh8 Aloxe3 Alpk3 Alpl Als2cl Amigo2 Ampd3 Anapc11
Ank Ank2 Ankmy2 Ankrd11 Ankrd13c Ankrd17 Ankrd50 Anks1b Anp32a Anp32e Anxa5 Anxa6 Anxa9 Ap1s3 Ap3d1 Apba1 Aplp2 Apob Apold1 Apool Appbp2 Aqp2 Arf3 Arhgap18 Arhgap20
Arhgap26 Arhgap28 Arhgap30 Arhgap31 Arhgap5 Arhgef12 Arhgef9 Arid1b Arl1 Arl13b Arl6ip6 Armcx3 ARMS2 Arpp19 Arpp21 Arsb Arx Asah1 Asb11 Asb2 Asb5 Asb8 Ascl1 Ascl4 Ash1l
Asph Asphd2 Asxl2 Atad2b Atg13 Atg16l1 Atg2b Atg7 Atmin Atp11b Atp1a2 Atp1b4 Atp2a2 Atp2b1 Atp2b3 Atp5mf Atp6v0e Atp8a1 Atxn7l3b Avpr2 B3gnt5 B4galt6 B4galt7 Baalc Bach1
Bach2 Bag2 Bag3 Bak1 Basp1 Bbc3 Bbip1 Bbx Bcas3 Bcat1 Bcl11a Bcl11b Bcl2l2 Bcl7a Bclaf1 Bcr Bend7 Bfsp1 Bhmt Bicd1 Bicral Blcap Bmi1 Bnip1 Boc
Bod1 Bpgm Brd4 Brsk1 Brwd3 Bsdc1 Btbd19 Btla BTN2A1 Btn2a2 Btrc Bub1 C10ORF10 C10ORF99 C11ORF54 C11ORF86 C11ORF87 C14ORF119 C14ORF2 C14ORF28 C15ORF52 C15ORF56 C16ORF45 C16ORF70 C17ORF107
C1ORF115 C1ORF116 C1ORF185 C1ORF21 C1ORF43 C21ORF62 C22ORF23 C2cd5 C3ORF58 C5ORF15 C5ORF56 C5ORF63 C6ORF106 C7ORF31 C8ORF34 C8ORF44 C8ORF46 C9ORF47 C9ORF66 Ca12 Cables1 Cables2 Cabp4 Cacfd1 Cacna1e
Cacng2 Cacng4 Cacng7 Cadm2 Cadm3 Calb1 Calcrl Calml4 Camk1d Camk2a Camk2d Camk2g Caml Camta2 Capn6 Capns1 Caprin1 Card14 Card19 Carhsp1 Carns1 Caskin1 Casp2 Casp7 Castor2
Cbl Cbx2 Cbx5 Cc2d1b Ccdc117 Ccdc141 Ccdc146 Ccdc15 Ccdc25 Ccdc51 Ccdc6 Ccdc82 Ccdc89 Ccer1 Ccl11 Ccl17 Ccl8 Ccm2l Ccna1 Ccna2 Ccng1 Ccnl2 Ccr2 Cct2 Cd109
Cd151 Cd209b Cd22 Cd247 Cd300lg Cd44 Cd46 Cd72 Cd79b Cd81 Cd93 Cdc23 Cdc42bpa Cdc42bpb Cdc42ep3 Cdc6 Cdh23 Cdk12 Cdk13 Cdk2ap2 Cdk5r1 Cdk6 Cdk9 Cds2 Cdyl
Ceacam1 Ceacam19 Celf1 Celf2 Celf5 Cenpp Cerk Cers2 Cers3 CES3 Cfap263 Cfl1 Cggbp1 Cgnl1 Chd2 Chd4 Chd6 Chd7 Chd9 Chic1 Chmp3 Chn2 Chordc1 Chrm2 Chrna2
Chrnb4 Chrng Chst11 Chst3 Ciao1 Cic Ciita Cited4 Ckap2l Clcn5 Clcn7 Cldn19 Cldn3 Clec12b Clec18a CLEC18B CLEC18C Clic5 Clip2 Clip3 Clip4 Clrn1 Clspn Cltc Clu
Clxn Cmip Cmklr1 Cngb3 Cnksr1 Cnot7 Cnr1 Cnr2 Cobl Cog5 Col17a1 Col24a1 Col3a1 Col5a1 Col6a5 Colq COMMD3-BMI1 Cops7a Cops8 Coq4 Corin Cox11 Cox15 Cplx1 Cpne3
Cpne8 Cpsf4 Cracr2a Crb1 Crebl2 Crispld2 Crtap Cryz Csde1 Csf1r Csnk1d Csrp1 Ct55 Ctc1 Ctdsp1 Ctf1 Ctsc Ctsk Ctso Cul1 Cul4b Cux1 Cux2 Cx3cl1 Cx3cr1
Cxcl12 Cxcr5 CXORF38 Cyb561a3 Cybb Cyfip2 Cygb Cyp19a1 Cyp1b1 Cyp26b1 CYP2B6 Cyp2s1 Cysltr2 Daam2 Dach1 Dbt Dcdc5 Dclk1 Ddc Ddo Ddx21 Ddx42 Ddx52 Ddx54 Ddx6
Dek Dele1 Dennd5b Derl3 Desi2 Dgka Dgkg Dgkq Dhcr24 Dhdds Dhx15 Dhx8 Dipk1c Diras2 Dis3l2 Disp3 Dixdc1 Dlg2 Dlg5 Dlgap2 Dmac2 Dnah5 Dnajc10 Dnajc30 Dnajc4
Dnal1 Dnm3 Dnmt3a Dok6 Dpy19l1 Dpy19l2 Dpy30 Dpyd Dpysl5 Drd2 Dtna Dusp8 Dvl3 Dync1h1 Dynlt3 Dzip1 Dzip3 E2f7 Rho Ece1 Edc3 Ednra Eef1a1 Eef2k Eeig2
Efcab14 Efhc2 Efna2 Efna4 Efna5 Efr3b Egln3 Ehd2 Lbp Eif1ax Eif2ak3 Eif4ebp2 Eif4g2 Elavl1 Elavl3 Elf4 Elfn2 Elk4 Elmo1 Eloa Elovl2 Elovl5 Elp3 Emc1 Emcn
Eml4 Enam Eng Enkur Enpp1 Ensa Entpd1 Entpd3 Entpd7 Epb41 Epb41l1 Nbl1 Epb41l2 Epb41l4b Epb41l5 Epc2 Epdr1 Ephb1 Epm2aip1 Epn2 Eps8 Erap1 Erbb4 Erc1 Ercc8 Eri1
Eri2 Erlin1 Erln Esyt2 Etf1 Etnk1 Ets1 Etv4 Exoc5 Exoc8 Extl2 Extl3 Eya3 F2rl2 F2rl3 F8 Fabp5 Fads1 Fam124a Fam135b Fam168a Fam174b Fam199x Fam20c Fam222a
Fam3c Fam3d Fam72a FAM72B FAM72D Fam76b Fam81a Farp1 Fas Fat1 Fat2 Fat3 Faxc Fbn1 Fbxl14 Fbxl2 Fbxl3 Fbxl7 Fbxo40 Fbxo45 Fbxo48 Fcrl5 Fermt1 Fgf12 Fgf13
Fgf18 Fgfrl1 Fhdc1 Fhl1 Fibcd1 Fiz1 Fkrp Fktn Flot2 Flrt1 Flt1 Flt4 Fmn1 Fmnl2 Fmo5 Fmr1 Fnbp1l Fndc5 Fndc9 Folr1 Fosl2 Foxe1 Foxi1 Foxj2 Foxo3
Foxp2 Foxp3 Foxp4 Foxr2 Foxred2 Fpr1 Fras1 Frem1 Frem3 Frmd6 Frmpd4 Frs2 Fsd1l Fstl1 Fstl5 Furin Fxn Fxyd4 Fxyd7 Fzd3 Fzd9 G2e3 G3bp1 Gabbr2 Gabrb3
Gabrg1 Gabrr1 Gal3st3 Galnt17 Galnt4 Gan Ganc Gart Gas7 Gatad2b Gch1 Gcm2 Gcnt1 Gdap1l1 Gdap2 Rgs16 Gemin5 Gfap Gfpt1 Gga1 Gga2 Ggact Ggct Ggt7 Ghsr
Gigyf2 Gins3 Glg1 Glp1r Glra2 Glra3 Glra4 Glt6d1 Glul Gm14569 Gm39501 Gna13 Gnao1 Gnaq Gnb5 Gnl3l Gnpda2 Gnrhr Gns Golga7 Golm1 Golph3 Golph3l Golt1b Gopc
Gorab Gorasp1 Gosr1 Gosr2 Gp1bb Gpatch2l Gpc3 Gpc4 Gpcpd1 Gpd1 Gpm6a Gpm6b Gpr107 Gpr146 Gpr158 Gpr179 Gpr39 Gpr55 Gprin3 Gramd4 Grem1 Gria1 Gria2 Gria3 Gria4
Grin2a Grm1 Grm3 Grsf1 Gsk3a Gskip Gtf3c4 Gys1 H1f7 Has3 Haus4 Havcr1 Hbegf Hcfc1r1 Hcn4 Hdac7 Hdac9 Hdlbp Hectd3 Hectd4 Hecw2 Helz2 Hemk1 Hepacam2 Hephl1
Herc3 Hes2 Hexim1 Hhla1 Hibadh Hipk2 Hivep2 HLA-DOB Hltf Hmga2 Hnrnpa3 Hnrnpl Hnrnpu Homer1 Cpd Hoxa3 Hps5 Hpse Hras Hs2st1 Hs6st3 Hsp90aa1 Hspb6 Hspb8 Htt
Hycc1 Dap Ica1 Icam1 Icam2 Icam5 Ido1 Ier5 Ifit1 Ifit3 Ifitm1 Ifitm2 IFNA17 Ifnk Ifnlr1 Igbp1 Igdcc3 Igf1 Igf1r Igfbp6 Igsf11 Igsf5 Ihh Ikbke Ikzf2
Ikzf4 Il1r1 Il27 Il2rb Il33 Il34 Ildr2 Ilk Impg2 Incenp Inhba Inip Inka2 Ino80d Inpp4a Insr Ip6k3 Ipo9 Iqch Iqcj Iqgap2 Iqsec3 Iqub Irag1 Ireb2
Irx6 ISY1-RAB43 Itch Itga2 Itgav Itgb3 Itgb7 Itprip Ivd Jade1 Jade2 Jade3 Jakmip2 Jazf1 Jdp2 Jmjd6 Jph3 Jph4 Jrk Jup Kat6a Kbtbd11 Kbtbd12 Kbtbd8 Kcna1
Kcna3 Kcnc1 Kcne4 Kcng3 Kcnh1 Kcnh2 Kcnj10 Kcnj14 Kcnj2 Kcnj5 Kcnj6 Kcnj9 Kcnk10 Kcnk13 Kcnk6 Kcnma1 Kcnn3 Kcnq5 Kcnv1 Kctd2 Kctd21 Kctd5 Kdm2b Kdsr KIAA0040
KIAA0355 KIAA0895 KIAA1211 KIAA2026 Kif16b Kif21b Kif3b Klf12 Klf16 Klf3 Klf6 Klf9 Klhdc7b Klhl15 Klhl18 Klhl9 Klk13 Klk7 Kmt2d Kmt5a Kndc1 Knstrn Kpna1 Kpna4 Kpnb1
Kremen1 Krt6a Krt74 Krtap11-1 Krtap17-1 Krtap2-4 KRTAP4-4 Krtap4-6 Ksr1 Ksr2 Ktn1 L3mbtl4 Lamc1 Lamc2 Lamc3 Lamtor3 Lancl2 Lap3 Larp1 Lats2 Lca5 Lclat1 Lcor Lctl Ldah
Ldlr Leng8 Leprotl1 Lfng Lgals8 Lgr4 Lgsn Lhx1 Lifr Limk2 Lin28a Lin54 LINC01565 Litaf Lman2l Lmln Lmo2 Lmo4 Lonrf1 Loxl4 Lpcat1 Lpin2 Lpin3 Lpp Lpxn
Lrch1 Lrp11 Lrp12 Lrrc1 Lrrc14 Lrrc19 Lrrc20 Lrrc55 Lrrc57 Lrrc75b Lrrtm3 Ltbr Luzp1 Ly6e Lyn Lynx1 Lyrm1 Fez1 Macrod2 Madd Maf Mageb6-ps Mamld1 Man1a2 Man1b1
Man1c1 Map2k7 Map3k1 Map3k13 Map3k2 Map3k21 Map3k3 Map3k8 Map7d2 Mapk10 Mapk14 Mapre2 Ebf3 Marchf3 Mark1 Masp1 Mavs Mbd1 Mbd2 Mblac1 Mbnl1 Mboat7 Mcc Mccc2 Mcf2l
Mcl1 Mcm9 Mcmbp Mcts1 Meak7 Mecp2 Med13l Med24 Med28 Med29 Med4 Mef2c Mef2d Megf10 Mep1b Mertk Mesp2 Hgf Metap1 Mettl16 Mettl8 Mfge8 Mfrp Mfsd1 Mfsd6
Mgat4a Mib1 Mib2 Mical3 Minpp1 Mip Mipol1 Mitf Mkln1 Mkrn1 Mlec Mllt11 Mllt3 Mllt6 Mmaa Mmp12 Mmp16 Mmp20 Mms22l Mob1b Mob3b Mob3c Mocs2 Mocs3 Mon1b
Mospd2 Mpp3 Mpped2 Mprip Mrgprf Mrgprx2 Mrpl48 Mrps27 Mrs2 Ms4a14 Msc Msi1 Msr1 Msrb3 Mterf4 Mtmr6 Mtmr9 Mtpn Muc15 Muc2 Mucl3 Mul1 Mvd Mxd1 Mycbp2
Myh11 Myh15 Myl12a Mylk4 Myo18b Myocd Myom3 Myrf Myt1l N4bp1 N4bp2 N4bp3 Naa50 Nab1 Nab2 Nacc1 Nacc2 Naga Nagk Nanos1 Nav1 Ncam1 Ncaph2 Nceh1 Nckap1l
Nckipsd Ncoa1 Ncor2 Ndel1 Ndfip2 Ndor1 Ndp Nebl Necab1 Necap2 Nectin4 Nedd9 Negr1 Nemp2 Neo1 Neurl1a Neurl1b Nfam1 Nfasc Nfat5 Nfs1 Nfyb Ngef Ngfr Nherf4
Nhlh2 Nhlrc1 Nhlrc2 Nhlrc4 Nicn1 Nid1 Nin Nipa1 Nipal3 Nipal4 Nipsnap2 Nkiras2 Nkx3-1 Nkx3-2 Nlgn3 Nln Nlrp3 Nmnat2 Nmt2 Nod1 Nono Nos1ap Notch2 NOTCH2NL Notch3
Npat Npepps Npr3 Npsr1 Nr2c2ap Nr2f6 Nr3c1 Nr4a2 Nrcam Nrg2 Nrip1 Nsd1 Nsd2 Nt5dc3 Ntrk2 Ntsr1 Nuak2 Nubpl Nudcd3 Nufip2 Nup160 Nup98 Nusap1 Nwd1 Nxn
Nxph3 Ogn Ola1 Olfml1 Olfml2a Onecut2 Opa1 Opa3 Opalin Opcml Oprd1 Osbp2 Osbpl3 Otub1 Otud3 Otud7b Ovol1 P2rx3 P2RY11 Pabir1 Pacrg Pacs2 Pacsin1 Padi2 Pah
Paip2b Pak2 Pak5 Pakap Pals1 Papolg Pappa2 Pard6b Parm1 Parp14 Parva Pax3 Pax8 Paxbp1 Pbxip1 Pcdh15 Pcdh7 Pcdhga11 Pcgf3 Pcgf5 Pcnp Pcolce2 Pcsk5 Pctp Pde10a
Pde12 Pde4d Pde4dip Pde6a Pdgfa Pdgfc Pdgfra Pdik1l Pdk2 Pdp2 Pdpk1 Pdxp Pdzd2 Peak1 Pecam1 Peg10 Per2 Pet100 Pex14 Pex19 Pex5l Pfkfb2 Pfkfb3 Pfkfb4 Pgbd5
Pgm2l1 Pgpep1 Pgr Pgrmc2 Phb1 Phc1 Phf20 Phf24 Phf6 Phf8 Phip Phkb Phlda1 Phlpp2 Pi15 Pi4k2a Pi4k2b Pif1 Pigc Pigh Pigm Pigx Pik3ap1 Pik3c2a Pik3r1
Pikfyve Pitpna Pitpnm2 Pitpnm3 Pkd1l2 Pkhd1l1 Pknox2 Pkp2 Pla2g15 Pla2r1 Plaa Plaat5 PLAC4 Plagl2 Plcb3 Plcd3 Plcg2 Pld1 Plekha6 Plekhf1 Plekhh2 Plpp6 Plppr2 Plrg1 Plxna2
Plxna4 Pmm1 Pnkd Pnma8a Pnpla6 Poc1b POC1B-GALNT4 Podn Pofut2 Pogk Pola1 Polr1a Polr2d POLR2J3 Polr3g Popdc2 Pot1a Pou2f1 Pou2f2 PPAN-P2RY11 Ppara Ppargc1b Ppl Ppm1a Ppm1e
Ppm1f Ppm1h Ppm1k Ppp1r14c Ppp1r15b Ppp2r1b Ppp2r5c Ppp3cc Ppp6c Ppp6r2 Prdm2 Prdx4 Prelid2 Prelp Mbp Prickle2 Prim1 Prima1 Prkaa1 Prkaa2 Prkacb Prkcb Prkce Prkch Prkdc
Prok1 Pros1 Prpf18 Prpf4b Prps1 Prr16 Prr3 Prr35 Prr9 Prrg1 Prrt2 Prrx1 Prtg Prune2 Psapl1 Psat1 Psd3 Psd4 Psmd7 Psme3 Ptbp1 Ptbp3 Ptchd4 Ptdss1 Ptgdr
Ptgdr2 Ptger3 Ptgs2 Ptk2 Ptpn1 Ptpn14 Ptpn21 Ptpn3 Ptpn5 Ptpn7 Ptprcap Ptprh Ptpro Pum2 Purb Pus10 PYDC1 Pygo2 Qki Rab11fip4 Rab14 Rab1a Rab22a Rab27b Rab30
Rab31 Rab3gap2 Rab43 Rab5b Rab6a Rab6b Rab8a Rabep1 Rabl6 Rad18 Rag1 Rala Ralbp1 Ralgapa1 Ralgapa2 Ralgapb Ralgds Ran Ranbp10 Rap1gap2 Rap2a Rap2c Raph1 Rarb Rasal2
Rasgef1a Rasgrf1 Rasgrp1 Rasgrp3 Rasl10b Rassf10 Rassf3 Rb1cc1 Rbl2 Rbm12 Rbm14 Rbm20 Rbm27 Rbm33 Rbm41 Rbm42 Rbm5 Rbm8a Rbms2 Rbms3 Rc3h1 Rcan2 Rcbtb1 Rcn2 Rcor1
Rcsd1 Rdh11 Rdx Reln Rer1 Retreg1 Rfc3 Rfx5 Rfx6 Rgs10 Rgs7bp Rhbdd1 Rhou Rims3 Rims4 Rlim Rmnd5a Rnd2 RNF103-CHMP3 Rnf114 Rnf126 Rnf14 Rnf150 Rnf170 Rnf26
Rnf34 Rnf41 Rngtt Rora Rpgrip1l Rpia Rprd1a Rprd2 Rps6kl1 Rspo2 Rspo4 Rtf1 Rtl8a Rtl8b Rubcn Rufy1 Runx2 Rxra Rxrb Safb Sall1 Sall2 Samd12 Samd5 Samd7
Samd8 Sart3 Sash3 Satb1 Sbf2 Scaf11 Scai Scarf2 Scel Scgn Scin Scn2a Scn3b Scrn1 Scrn2 Scrt2 Sdc1 Sdc3 Sdcbp Sdccag8 Sdr39u1 Sec16a Sec22a Sec24d Sec62
Sema3c Sema4d Sema4f Sema5a Sema6d Sema7a Senp1 Senp5 Sla Septin11 Septin6 Septin8 Serinc5 SERPINB3 Serpinb5 Serpinb6a Serpinb8 Sertad2 Set Setd1a Setd7 SETD9 Sez6l Sfmbt2 Sfrp1
Sfrp5 Sgcb Sgcd Sgip1 Sgk2 Sgms2 Sgsm1 Sh2d2a Sh3bgr Sh3bgrl2 Sh3bp4 Sh3kbp1 Sh3pxd2a Sh3pxd2b Sh3rf3 Shank2 Shb Shc2 Shc3 Shisa7 Shpk Shroom2 Shtn1 Siah3 Sidt1
Sik1 Sim2 Six1 Ski Slamf6 Slbp Slc10a1 Slc10a7 Slc12a6 Slc13a1 Slc16a6 Slc1a2 Slc1a5 Slc1a7 Slc22a15 Slc22a23 Slc22a5 Slc22a8 Slc24a2 Slc25a23 Slc25a24 Slc25a25 Slc25a36 Slc25a44 Slc25a45
Slc25a47 Slc26a2 Slc26a7 Slc28a1 Slc28a3 Slc30a7 Slc35b4 Slc35e2 SLC35E2B Slc35f3 Slc38a1 Slc39a14 Slc40a1 Slc4a10 Slc4a4 Rft1 Slc5a12 Slc66a1 Slc6a12 Slc6a14 Slc6a19 Slc6a2 Slc6a20b Slc6a4 Slc6a6
Slc7a11 Slit1 Sltm Smad2 Smad5 Smco3 Smg7 Smim12 Smim7 Smoc2 Smpd3 Smpd4 Smurf1 Smyd3 Smyd4 Snap29 Snd1 SNHG28 Snip1 Snrpa Snx18 Snx2 Snx21 Snx29 Snx6
Soat2 Socs4 Socs5 Sorcs1 Sorcs3 Sorl1 Sox11 Sox7 Sox9 Sp3 Spata2 Spen Sphk1 Sphkap Spink13 Spink5 Spock1 Spon2 Spred1 Sprr1a Spry3 Sptlc2 Spx Srcin1 Srek1ip1
Srgap1 Srgap2 Srl Srp72 Srpk1 Srrm3 Srrm4 Srsf11 Srsf12 Srsf2 Srxn1 Ssr1 Sstr1 Sstr3 Sstr5 Ssu2 St8sia3 St8sia6 Stam Stam2 Stambp Stard8 Stat5a Stau2 Steap4
Stk25 Stk39 Stk40 Stoml3 Stpg1 Strn Strn4 Stum Stx16 Stx17 Stx1b Stxbp4 Stxbp5l Suclg2 Suds3 Surf4 Suv39h1 Suv39h2 Sycp2 Syk Syn3 Syndig1l Syne3 Syngr3 Synpo
Syp Sypl1 Syt17 Syt2 Syt6 Tada2b Taf4b Taf9b Tanc2 Tbc1d20 Tbc1d4 Tbc1d5 Tbc1d9 Tbcd Tcaim Tceal1 TCEAL2 Tceal3 TCEAL4 Tceal6 Tceanc2 Tcf12 Tdrd9 Tead4 Tenm1
Tent4b Tent5a Tex22 Tfap2e Tfcp2 Tgfa Tgfbr1 Tgfbr3 THAP9 Thoc3 Thrb Thsd4 Tiam1 Timm21 Timm22 Timp3 Tkfc Tle5 Tm2d3 Tm6sf1 Tma16 Tmc4 Tmcc1 Tmcc2 Tmem109
Tmem120b Tmem121b Tmem129 Tmem132e Tmem144 Tmem170b Tmem174 Tmem178 Tmem179 Tmem185a Tmem192 Tmem216 Tmem217 Tmem218 Tmem229a Tmem230 Tmem237 Tmem245 Tmem248 Tmem25 Tmem250 Tmem35a Tmem37 Tmem45a Tmem51
Tmem8b Tmem94 Tmf1 Tmod3 Tmppe Tmprss2 Tmtc1 Tmtc3 Tnf Tnfaip2 Tnfaip8 Tnfrsf1b Tnfrsf21 Tnip1 Tnni1 Tnpo2 Tnrc6b Tns4 Tollip Tomm34 Tomm70a Top2a TPD52L3 Tpgs2 Tppp
Tradd Traf3 Trak2 Tram2 Trank1 Trdmt1 Treml2 Trhde Trim13 Trim2 Trim33 Trim35 Trim47 Trim58 Trim66 Trim67 Trim7 Trio Trmt9b Trp73 Trub1 Tsga10 Tshz2 Tspan11 Tspan14
Tspan5 Tspan9 Tspyl1 Tspyl2 Tspyl5 Ttc9 Ttll1 Ttll12 Ttll4 Ttll6 Ttyh3 Tubb4a Tusc1 Tusc2 Tvp23b TVP23C Twsg1 Txnip Uaca Ubap2l Ubash3a Ube2b Ube2d4 Ubfd1 Ubiad1
Ubl4a Ubp1 Ubqln2 Ubr7 Ubtf Ubxn10 Ubxn4 Ubxn7 Uchl5 Uhmk1 Uhrf1 Ulk3 Unc5d Unc80 Upf2 Upp2 Uqcc1 Usf3 Ush1g Ush2a Usp13 Usp14 Usp19 Usp42 Usp46
Usp54 UTP14C Utrn Uvrag Vamp3 Vat1l Vax1 Vdac1 Vdr Vezf1 Vipas39 Vma21 Vma22 Vmp1 Vps13b Vps35 Vps37b Vps41 Vps52 Vsx1 Wasf3 Wdr17 Wdr33 Wdr4 Wdr7
Wdr82 Wdr93 Wfdc5 Wfdc6b Wfikkn2 Whrn Wipf2 Wipf3 Wipi1 Wnt5a Wnt8a Wnt8b Wsb2 Wscd1 Wwp2 Xiap Xkr6 Xpr1 Xrra1 Xylb Xylt1 Yaf2 Yipf6 Ykt6 Ylpm1
Ypel2 Ythdc2 Ywhab Ywhag Ywhah Yy1 Zbtb22 Zbtb34 Zbtb39 Zbtb4 Zbtb40 Zbtb44 Zbtb5 Zbtb9 Zc2hc1a Zc3h12b Zc3h12c Zc3h6 Zc3hav1 Zcchc14 Zdhhc13 Zdhhc14 Zdhhc3 Zdhhc5 Zeb2
Zfat Zfhx2 Zfp112 Zfp280d Zfp319 Zfp326 Zfp46 Zfp512b Zfp553 Zfp583 Zfp618 Zfp652 Zfp654 Zfp664 Zfp697 Zfp704 Zfp740 Zfp770 Zfp827 Zfp90 Zfx ZFY Zfyve26 Zhx3 Zic5
Zim3 Zkscan1 Zkscan2 Zmat4 Zmiz1 Zmym3 ZNF180 ZNF213 ZNF275 ZNF395 ZNF398 ZNF544 ZNF780B Znfx1 Znrf2 Zpr1 Zscan2 Zscan30 Zswim6 Zwilch Zxdc
